Set: Thanatophoric Dysplasia
Species: Homo sapiens
Database: Enrichr library DisGeNET
Set type: genes associated with a disease
Resource: https://www.disgenet.org

Genes (14):
ACHE, BCL2, EPHB2, FGF2, FGF9, FGFR3, HP, HRAS, HSPG2, MAPK1, PTH, PTRH1, STAT1, TLX1NB
